Gene set: vamp5
Organism: Homo sapiens
Source: Harmonizome dataset GeneRIF Biological Term Annotations
Set type: biological term
Association: gene-biological term associations from literature-supported statements describing functions of genes
Measurement: association by literature curation
vesicle-associated membrane protein 5. Synaptobrevins/VAMPs, syntaxins, and the 25-kD synaptosomal-associated protein are the main components of a protein complex involved in the docking and/or fusion of vesicles and cell membranes. The VAMP5 gene is a member of the vesicle-associated membrane protein (VAMP)/synaptobrevin family and the SNARE superfamily. This VAMP family member may participate in vesicle trafficking events that are associated with myogenesis. [provided by RefSeq, Jul 2008] (NCBI Entrez Gene Database, 10791)

Genes (2):
- VAMP5 (vesicle associated membrane protein 5)
- VAMP8 (vesicle associated membrane protein 8)
